Organism: Homo sapiens
Source: Harmonizome dataset GO Biological Process Annotations 2025
Set type: biological process
Association: gene-biological process associations from curated gene annotations
Measurement: association by literature curation

Genes (9):
- BLTP1 (bridge-like lipid transfer protein family member 1)
- BLTP3B (bridge-like lipid transfer protein family member 3B)
- CERT1 (ceramide transporter 1)
- CPTP (ceramide-1-phosphate transfer protein)
- ESYT1 (extended synaptotagmin 1)
- GLTP (glycolipid transfer protein)
- GLTPD2 (glycolipid transfer protein domain containing 2)
- PLEKHA8 (pleckstrin homology domain containing A8)
- TTPA (alpha tocopherol transfer protein)

Set: intermembrane lipid transfer
Link: http://amigo.geneontology.org/amigo/term/GO:0120009
